Organism: Rattus norvegicus
Source: Reactome, Enrichment Map gene sets
Note: members projected from human orthologs

Genes (19):
Agxt, Hao1, Kgd4, Dao, Aldh4a1, Dlst, Gldc, Ogdh, Agxt2, Ddo, Dld, Gnmt, AC132020.1, Prodh2, Hoga1, Amt, Grhpr, Got2, Gcsh

Pathway: Glyoxylate metabolism and glycine degradation
Identifier: 10185397
